Gene set: permeability
Species: Homo sapiens
Database: Harmonizome dataset GeneRIF Biological Term Annotations
Set type: biological term
Association: gene-biological term associations from literature-supported statements describing functions of genes
Measurement: association by literature curation

Genes (289):
WNK1 HGF CLDN2 SFTPA1 NEWENTRY HMGB1 CKMT1B CALHM1 NPR3 TP53 AQP5 TLR4 HP ROCK1 ANGPT2 TRPV1 GJA1 SLC4A11 CALCA ROBO4 SLC4A1 SLC11A2 APP C5 SNCA
PTGER4 ITGAV P2RY1 NAMPT PPP1R12A SFTPD TRPM7 TNF CD14 CLDN5 ABCB1 NUMB CXCR2 MFN2 F2 DIABLO MSN CTNNB1 LPA KLK1 RHAG PTGIS TGM2 JAM3 S100A8
ENDOG CRH SIRT3 KLF6 SCGB1A1 TNFSF12 MIR29B2 RHOA ABCA1 ABCG2 MYLK F2RL1 HEBP2 PTGDR MPO CDH1 SLIT2 ICAM1 CLDN16 PRKACA PTEN GRIA2 C1QA SOD1 AQP3
RAC1 HSPA5 MAPK14 MAP3K1 RAP1A GBA1 HSPB1 MIR320A TRPM6 ADAM17 RAPGEF3 NDRG1 KRAS ADCY6 CTNNA1 AZU1 INS F2RL2 LRP1 CD34 SELE TRPM2 AFDN EGFR IL1B
STK39 PPID TMEM14A PDE4D ADORA2B CASP8 PHB1 CXCL3 SEMA4D KCNJ10 TLR2 PIK3CG ADIPOQ BCL2 ADM2 CYTH2 NRG1 VEGFC CYSLTR2 CLCN3 CTSL SPARC C1GALT1 F13A1 PDGFB
BCL2L13 CXCL8 RAPGEF2 PRKCQ FGD5 CACNA1H ANGPTL4 ARHGAP22 CDH5 CAV1 SSTR3 GJD2 FA2H P2RX7 BAX NOS3 TIAM1 ABCC2 OPRM1 TWIST1 ELANE PANX1 SLC9A1 CXCR3 ADM
KNG1 AGT CKMT1A IL6 CLCN7 CLCN2 MAPK3 SST HABP2 S100A9 VDR PTGIR CTNND1 GJB6 TPSAB1 EGR2 HIF1A ADAM10 ARG1 CFTR SLC26A9 EPHA2 CLDN1 VEGFA KCNJ8
SIRT4 MT-ATP6 S1PR3 TJP1 PTGER2 NECTIN2 SRC JAK2 SLC8A1 ATF2 SLC5A1 MMP9 PTPN11 HPX VDAC1 MAZ PLXDC2 SERPINF1 KDR LORICRIN PTK2 UCP3 MIR29B1 MAPK1 MIR29A
PRKCZ CXCR4 GNA12 ABCC9 MMP1 CASP3 OIT3 FLT1 RHBG ARF6 RDX S100B F12 CRHR2 RAF1 PKN1 TFF3 PLXNB1 SCUBE3 SLC25A4 RETN PECAM1 ANGPTL6 AQP1 NKRF
PTPN6 CCL2 SPHK1 C3 ITGB3 SPINK5 UMOD EDN1 MIR34C EZR GNA13 COL18A1 PRKCD PTPRJ TMEM204 FLG RHCG PAK1 CLDN3 ANGPT1 MYLK3 PRL AIFM1 TEK APOL1
GJB2 SEMA3A ARHGAP35 PIEZO1 KCNN4 FGA TJP2 GIT1 APOA1 LAPTM4B UCN GNA11 AQP4 CDC42 NPHS2 NPR1 MMP2 CLDN4 SHC1 CHRNE OCLN SERPING1 MIR122 LYN S1PR2
ITGB1 F2R RAP2C CFL1 ITGA3 TGFB1 IDO1 PPP2CA F11R TSPO BPI ATP1A1 TRPC1 SH3GL2
